GO term: regulation of fungal-type cell wall biogenesis
Species: Candida parapsilosis CDC317
Database: Gene Ontology annotations
Description: Any process that modulates the process in which a cell wall is synthesized, aggregates, and bonds together. The fungal-type cell wall contains beta-glucan and may contain chitin.
Identifier: GO:0032995
Parent terms: is a regulation of cellular component biogenesis; is a regulation of cell wall organization or biogenesis
Regulates: regulates fungal-type cell wall biogenesis
Child terms with annotated genes: regulation of fungal-type cell wall (1->3)-alpha-glucan biosynthetic process (3); regulation of fungal-type cell wall beta-glucan biosynthetic process (2)
Aspect: biological process
Evidence codes: IEA electronic annotation

Genes annotated directly (2):
- RHO1 (Rho family GTPase): acts upstream of or within, IEA
- CBK1 (serine/threonine protein kinase): acts upstream of or within, IEA

Further genes annotated to more specific terms (3):
PKC1, RHO2, ROM2
